Compound: AZITHROMYCIN
Species: Homo sapiens
Database: DGIdb

Targets (14):
- ABCB1 (ATP binding cassette subfamily B member 1): PharmGKB
- ABCC1 (ATP binding cassette subfamily C member 1 (ABCC1 blood group)): NCI
- CYP1A2 (cytochrome P450 family 1 subfamily A member 2): DTC
- CYP2C19 (cytochrome P450 family 2 subfamily C member 19): DTC
- CYP2C9 (cytochrome P450 family 2 subfamily C member 9): DTC
- CYP2D6 (cytochrome P450 family 2 subfamily D member 6 (gene/pseudogene)): DTC
- CYP3A4 (cytochrome P450 family 3 subfamily A member 4): DTC
- MLNR (motilin receptor): agonist; GuideToPharmacology
- MRPL36 (mitochondrial ribosomal protein L36): inhibitor; ChEMBL
- NOS1 (nitric oxide synthase 1): NCI
- RPSA (ribosomal protein SA): inhibitor; ChEMBL
- TAS2R4 (taste 2 receptor member 4): agonist; GuideToPharmacology
- TFPI (tissue factor pathway inhibitor): NCI
- XDH (xanthine dehydrogenase): NCI
